intracellular chloride ion homeostasis
Mus musculus, Gene Ontology annotations

A homeostatic process involved in the maintenance of a steady state level of chloride ions within a cell.

Identifier: GO:0030644
Synonyms: cellular chloride ion homeostasis
Parent terms: is a intracellular monoatomic anion homeostasis; is a chloride ion homeostasis
Aspect: biological process
Evidence codes: IDA direct assay; IEA electronic annotation; IGI genetic interaction; IMP mutant phenotype; ISO sequence orthology; NAS non-traceable author statement; TAS traceable author statement

Genes annotated directly (15):
- Fasl (Fas ligand): involved in, ISO; IEA
- Wnk4 (WNK lysine deficient protein kinase 4): acts upstream of or within, TAS PMID:14769928 | involved in, IMP PMID:30765526
- Tbxas1 (thromboxane A synthase 1, platelet): involved in, ISO; IEA
- Slc12a5 (solute carrier family 12, member 5): involved in, IEA; ISO
- Stk39 (serine/threonine kinase 39): involved in, IGI with Wnk1 PMID:29459793
- Cacna1a (calcium channel, voltage-dependent, P/Q type, alpha 1A subunit): acts upstream of or within, IMP (occurs in Purkinje cell; occurs in cerebellum) PMID:10899223; IMP (occurs in brain) PMID:8565963
- Ptk2 (PTK2 protein tyrosine kinase 2): involved in, ISO
- Spp1 (secreted phosphoprotein 1): acts upstream of or within, IMP PMID:17898038
- Kcne3 (potassium voltage-gated channel, Isk-related subfamily, gene 3): involved in, IDA PMID:11527966; IMP PMID:11527966
- Kcnq1 (potassium voltage-gated channel, subfamily Q, member 1): involved in, IDA PMID:11527966; IMP PMID:11527966
- Slc12a2 (solute carrier family 12, member 2): acts upstream of or within, IMP (occurs in astrocyte of the cerebral cortex; occurs in cerebral cortex) PMID:11940530
- Umod (uromodulin): acts upstream of or within, IMP PMID:17898038; IDA PMID:21737451
- Bsnd (barttin CLCNK type accessory beta subunit): involved in, NAS PMID:11734858
- Ckb (creatine kinase, brain): involved in, ISO
- Abcc2 (ATP-binding cassette, sub-family C member 2): involved in, ISO
